# protein exit from endoplasmic reticulum

Organism: Homo sapiens
Source: Harmonizome dataset GO Biological Process Annotations 2025
Set type: biological process
Association: gene-biological process associations from curated gene annotations
Measurement: association by literature curation

The directed movement of proteins from the endoplasmic reticulum. (Gene Ontology, GO_0032527)

Genes (27):
- LMAN1 (lectin, mannose binding 1)
- STEEP1 (STING1 ER exit protein 1)
- HSP90B1 (heat shock protein 90 beta family member 1)
- DERL2 (derlin 2)
- OS9 (OS9 endoplasmic reticulum lectin)
- NPLOC4 (NPL4 homolog, ubiquitin recognition factor)
- RANGRF (RAN guanine nucleotide release factor)
- ERLEC1 (endoplasmic reticulum lectin 1)
- SEL1L (SEL1L adaptor subunit of SYVN1 ubiquitin ligase)
- SYVN1 (synoviolin 1)
- DERL1 (derlin 1)
- TECPR2 (tectonin beta-propeller repeat containing 2)
- AUP1 (AUP1 lipid droplet regulating VLDL assembly factor)
- SELENOS (selenoprotein S)
- TMED9 (transmembrane p24 trafficking protein 9)
- AFG2B (AAA ATPase AFG2B)
- SEC61B (SEC61 translocon subunit beta)
- CFAP73 (cilia and flagella associated protein 73)
- SEC13 (SEC13 homolog, nuclear pore and COPII component)
- SURF4 (surfeit 4)
- UFD1 (ubiquitin recognition factor in ER associated degradation 1)
- TMEM129 (transmembrane protein 129, E3 ubiquitin ligase)
- HERPUD1 (homocysteine inducible ER protein with ubiquitin like domain 1)
- MAP1LC3C (microtubule associated protein 1 light chain 3 gamma)
- FAF2 (Fas associated factor family member 2)
- VCP (valosin containing protein)
- SEC16A (SEC16 homolog A, endoplasmic reticulum export factor)

Link: http://amigo.geneontology.org/amigo/term/GO:0032527
